Set: PROLIFERATION NODE1542
Species: Homo sapiens
Database: SignatureDB (Staudt laboratory)

Genes (30):
- AKT1
- AP2S1
- AP3D1
- ARHGEF18
- ATP5IF1
- C1QBP
- COPE
- COX5A
- CTBP1
- DNMT1
- LSM7
- MRPS12
- NDUFB7
- NDUFC1
- POLR2J
- POLR2J3
- PPP1CA
- PRKCSH
- PRMT1
- PRR13
- SDF4
- SEC13
- SF3B5
- SLC25A11
- SLC25A6
- SMARCA4
- TAPBP
- U2AF1
- UBE2L3
- UQCRC1
